Long eyelashes
Homo sapiens, Human Phenotype Ontology gene annotations

Mid upper eyelash length >10 mm or increased length of the eyelashes (subjective).

Identifier: HP:0000527
Synonyms: Ciliary trichomegaly; Eyelash trichomegaly; Increased length of eyelashes; Unusually long eyelashes
Parent terms: is a Abnormal eyelash morphology
Child terms with annotated genes: Long eyelashes in irregular rows (2); Long lower eyelashes (3)

Genes with this phenotype in their diseases (152):
- ABCC9: Cantú syndrome (ORPHA:1517, very frequent); hypertrichotic osteochondrodysplasia Cantu type (OMIM:239850)
- ACTB: ACTB-associated syndromic thrombocytopenia (OMIM:620475, 1/6)
- AFF4: Cognitive impairment-coarse facies-heart defects-obesity-pulmonary involvement-short stature-skeletal dysplasia syndrome (ORPHA:444077, very frequent); cognitive impairment - coarse facies - heart defects - obesity - pulmonary involvement - short stature - skeletal dysplasia syndrome (OMIM:616368, 1/3)
- ALDH3A2: Sjögren-Larsson syndrome (ORPHA:816, very rare)
- AP3B2: developmental and epileptic encephalopathy, 48 (OMIM:617276, 1/12)
- ARHGEF2: neurodevelopmental disorder with midbrain and hindbrain malformations (OMIM:617523, 2/2)
- ARID1A (AT-rich interaction domain 1A): intellectual disability, autosomal dominant 14 (OMIM:614607, 4/4)
- ARID1B: Coffin-Siris syndrome 1 (OMIM:135900)
- ASCC3 (activating signal cointegrator 1 complex subunit 3): intellectual developmental disorder, autosomal recessive 81 (OMIM:620700, 1/11)
- ASXL2: Shashi-Pena syndrome (OMIM:617190, 2/6)
- ASXL3: Bainbridge-Ropers syndrome (OMIM:615485, 1/4)
- ATP6V1B2: Zimmermann-Laband syndrome 2 (OMIM:616455, 1/2); Zimmermann-Laband syndrome (ORPHA:3473, occasional)
- ATXN7L3: Harel-Tora neurodevelopmental syndrome (OMIM:621377, 1/9)
- BCL11A: 2p15p16.1 microdeletion syndrome (ORPHA:261349, frequent)
- BICRA (BRD4 interacting chromatin remodeling complex associated protein): Coffin-Siris syndrome 12 (OMIM:619325, 4/12)
- BMP1: osteogenesis imperfecta type 13 (OMIM:614856, 1/2)
- BORCS8: neurodegeneration, infantile-onset, with optic atrophy and brain abnormalities (OMIM:620987, 1/5)
- BRCA1 (BRCA1 DNA repair associated): Fanconi anemia, complementation group S (OMIM:617883)
- BRD4 (bromodomain containing 4): Cornelia de Lange syndrome (ORPHA:199, very frequent)
- C1GALT1C1: hemolytic uremic syndrome, atypical, 8, with rhizomelic short stature (OMIM:301110, 1/1)
- CACHD1 (cache domain containing 1): Davis-Wells syndrome (OMIM:621566, 1/6)
- CAMKMT (calmodulin-lysine N-methyltransferase): 2p21 microdeletion syndrome (ORPHA:163693, very frequent)
- CAMTA1: cerebellar dysfunction with variable cognitive and behavioral abnormalities (OMIM:614756, 1/3)
- CCDC47 (coiled-coil domain containing 47): trichohepatoneurodevelopmental syndrome (OMIM:618268, 2/4)
- CDC42BPB: Chilton-Okur-Chung neurodevelopmental syndrome (OMIM:619841, 1/14)
- CHD1: Pilarowski-Bjornsson syndrome (OMIM:617682, 1/5)
- CHMP1A: pontocerebellar hypoplasia type 8 (OMIM:614961, 1/6)
- CLP1: Pontocerebellar hypoplasia type 10 (ORPHA:411493, frequent); pontocerebellar hypoplasia type 10 (OMIM:615803)
- CNOT2: intellectual developmental disorder with nasal speech, dysmorphic facies, and variable skeletal anomalies (OMIM:618608, 2/2)
- CNTNAP2: cortical dysplasia-focal epilepsy syndrome (OMIM:610042, 1/43)
- COX5A: mitochondrial complex IV deficiency, nuclear type 20 (OMIM:619064, 1/2)
- CREBBP (CREB binding lysine acetyltransferase): Rubinstein-Taybi syndrome due to CREBBP mutations (OMIM:180849, 6/6); Menke-Hennekam syndrome (ORPHA:592574, frequent); Menke-Hennekam syndrome 1 (OMIM:618332, 6/24)
- CSF1R: brain abnormalities, neurodegeneration, and dysosteosclerosis (OMIM:618476, 1/4)
- CTCF: CTCF-related neurodevelopmental disorder (ORPHA:363611, frequent); CTCF-related neurodevelopmental disorder (OMIM:615502, 6/50)
- DDB1: White-Kernohan syndrome (OMIM:619426, 2/8)
- DENND5A: developmental and epileptic encephalopathy, 49 (OMIM:617281, 3/3)
- DEPDC5 (DEP domain containing 5, GATOR1 subcomplex subunit): developmental and epileptic encephalopathy 111 (OMIM:620504, 1/1)
- DOCK7 (dedicator of cytokinesis 7): Early-onset epileptic encephalopathy-cortical blindness-intellectual disability-facial dysmorphism syndrome (ORPHA:411986, occasional); developmental and epileptic encephalopathy, 23 (OMIM:615859, 1/3)
- DONSON: Meier-Gorlin syndrome 10 (OMIM:621528, 1/2)
- DPYD: Dihydropyrimidine dehydrogenase deficiency (ORPHA:1675, occasional)
- DVL1: autosomal dominant Robinow syndrome 2 (OMIM:616331, 5/10); Autosomal dominant Robinow syndrome (ORPHA:3107, frequent); autosomal dominant Robinow syndrome 1 (OMIM:180700)
- DVL3: Autosomal dominant Robinow syndrome (ORPHA:3107, frequent); autosomal dominant Robinow syndrome 3 (OMIM:616894, 2/4)
- EGFR: inflammatory skin and bowel disease, neonatal, 2 (OMIM:616069)
- EP300: Rubinstein-Taybi syndrome due to CREBBP mutations (OMIM:180849, 6/6); Rubinstein-Taybi syndrome due to EP300 haploinsufficiency (OMIM:613684, 9/11)
- ESAM: neurodevelopmental disorder with intracranial hemorrhage, seizures, and spasticity (OMIM:620371, 4/4)
- EXOC8: neurodevelopmental disorder with microcephaly, seizures, and brain atrophy (OMIM:619076, 2/3)
- FBN1: Acromicric dysplasia (ORPHA:969, very frequent); Acromicric dysplasia (OMIM:102370)
- FBXL4: mitochondrial DNA depletion syndrome 13 (OMIM:615471, 9/66)
- FBXO11: intellectual developmental disorder with dysmorphic facies and behavioral abnormalities (OMIM:618089, 5/20)
- FGF5: trichomegaly (OMIM:190330)
- FRMD4A: severe intellectual disability-corpus callosum agenesis-facial dysmorphism-cerebellar ataxia syndrome (OMIM:616819); Severe intellectual disability-corpus callosum agenesis-facial dysmorphism-cerebellar ataxia syndrome (ORPHA:466688, frequent)
- FZD2: Autosomal dominant Robinow syndrome (ORPHA:3107, frequent)
- GNB2: neurodevelopmental disorder with hypotonia and dysmorphic facies (OMIM:619503, 1/12)
- GTF3C3 (general transcription factor IIIC subunit 3): neurodevelopmental disorder with dysmorphic facies, brain anomalies, and seizures (OMIM:621201, 3/3)
- H4C5: Tessadori-Van Haaften neurodevelopmental syndrome 3 (OMIM:619950, 1/17)
- HDAC8: Cornelia de Lange syndrome 5 (OMIM:300882, 5/5); Cornelia de Lange syndrome (ORPHA:199, very frequent)
- HECTD4: neurodevelopmental disorder with seizures, spasticity, and complete or partial agenesis of the corpus callosum (OMIM:620250, 1/7)
- HID1: developmental and epileptic encephalopathy 105 with hypopituitarism (OMIM:619983, 5/6)
- HPDL: neurodevelopmental disorder with progressive spasticity and brain white matter abnormalities (OMIM:619026, 2/12)
- HPGD: Pachydermoperiostosis (ORPHA:2796, frequent)
- INPP4A: neurodevelopmental disorder with growth impairment, quadriparesis, and poor or absent speech (OMIM:621354, 1/1)
- JKAMP: neurodevelopmental disorder with seizures and impaired intellectual and language development (OMIM:621533, 3/3)
- KCNH1 (potassium voltage-gated channel subfamily H member 1): Zimmermann-Laband syndrome (ORPHA:3473, occasional); Temple-Baraitser syndrome (ORPHA:420561, frequent)
- KCNJ8: Cantú syndrome (ORPHA:1517, very frequent)
- KCNK4: facial dysmorphism, hypertrichosis, epilepsy, intellectual/developmental delay, and gingival overgrowth syndrome (OMIM:618381, 3/3)
- KCNK9: Birk-Barel syndrome (OMIM:612292, 10/19)
- KCNN3 (potassium calcium-activated channel subfamily N member 3): Zimmermann-Laband syndrome 3 (OMIM:618658); Zimmermann-Laband syndrome (ORPHA:3473, occasional)
- KDM6A: Kabuki syndrome (ORPHA:2322, very frequent); Kabuki syndrome 2 (OMIM:300867); Kabuki syndrome 1 (OMIM:147920, 3/7)
- KDM6B: neurodevelopmental disorder with coarse facies and mild distal skeletal abnormalities (OMIM:618505, 1/1)
- KMT2A: Wiedemann-Steiner syndrome (OMIM:605130, 11/12); Wiedemann-Steiner syndrome (ORPHA:319182, frequent)
- KMT2D: Kabuki syndrome (ORPHA:2322, very frequent); Kabuki syndrome 1 (OMIM:147920, 3/7)
- LTBP1: cutis laxa, autosomal recessive, type 2E (OMIM:619451, 7/8)
- LTBP3: Acromicric dysplasia (ORPHA:969, very frequent)
- MAB21L1: cerebellar, ocular, craniofacial, and genital syndrome (OMIM:618479); Cerebello-oculo-facio-genital syndrome (ORPHA:495875, occasional)
- MAB21L2: colobomatous microphthalmia-rhizomelic dysplasia syndrome (OMIM:615877)
- MADD: neurodevelopmental disorder with dysmorphic facies, impaired speech, and hypotonia (OMIM:619005, 1/9)
- MAF: Aymé-Gripp syndrome (ORPHA:1272, occasional)
- MAN1B1: MAN1B1-CDG (ORPHA:397941, very rare)
- MARK2: autosomal dominant intellectual developmental disorder 76 (OMIM:621285, 1/28)
- MAU2 (MAU2 sister chromatid cohesion factor): Cornelia de Lange syndrome (ORPHA:199, very frequent); Cornelia de Lange syndrome 7 (OMIM:621570, 9/17)
- MBD5: intellectual developmental disorder, autosomal dominant 1 (OMIM:156200, 1/2)
- MDGA2: developmental and epileptic encephalopathy 122 (OMIM:621608, 2/7)
- MED27: neurodevelopmental disorder with spasticity, cataracts, and cerebellar hypoplasia (OMIM:619286, 3/14)
- MGAT2: MGAT2-congenital disorder of glycosylation (OMIM:212066); MGAT2-CDG (ORPHA:79329, occasional)
- MOGS: MOGS-congenital disorder of glycosylation (OMIM:606056, 1/1); MOGS-CDG (ORPHA:79330, frequent)
- NAA10 (N-alpha-acetyltransferase 10, NatA catalytic subunit): Ogden syndrome (OMIM:300855, 2/8)
- NIPBL: Cornelia de Lange syndrome (ORPHA:199, very frequent); Cornelia de Lange syndrome 1 (OMIM:122470, 42/44)
- NOTCH2: acroosteolysis dominant type (OMIM:102500)
- NOTCH3 (notch receptor 3): autosomal recessive cerebral arteriopathy with subcortical infarcts and leukoencephalopathy 1 (OMIM:621295, 1/16)
- NRCAM: neurodevelopmental disorder with neuromuscular and skeletal abnormalities (OMIM:619833, 1/8)
- NXN: robinow syndrome, autosomal recessive 2 (OMIM:618529, 1/3); Autosomal recessive Robinow syndrome (ORPHA:1507, frequent)
- ORC1: Meier-Gorlin syndrome 1 (OMIM:224690)
- OTUD6B: intellectual developmental disorder with dysmorphic facies, seizures, and distal limb anomalies (OMIM:617452); Early-onset seizures-distal limb anomalies-facial dysmorphism-global developmental delay syndrome (ORPHA:505237, frequent)
- PACS1: Schuurs-Hoeijmakers syndrome (OMIM:615009); Schuurs-Hoeijmakers syndrome (ORPHA:329224, frequent)
- PGM2L1 (phosphoglucomutase 2 like 1): neurodevelopmental disorder with hypotonia, dysmorphic facies, and skin abnormalities (OMIM:620191, 1/4)
- PIGB: acrofrontofacionasal dysostosis 1 (OMIM:201180, occasional)
- PNPLA6: Oliver-McFarlane syndrome (OMIM:275400, 9/9); Trichomegaly-retina pigmentary degeneration-dwarfism syndrome (ORPHA:3363, frequent)
- PPFIA3: PPFIA3-related neurodevelopmental disorder (OMIM:621122, 1/1)
- PPM1B: 2p21 microdeletion syndrome (ORPHA:163693, very frequent)
- PREPL: 2p21 microdeletion syndrome (ORPHA:163693, very frequent)
- PRR12: neuroocular syndrome 1 (OMIM:619539, 1/3)
- PUF60: 8q24.3 microdeletion syndrome (ORPHA:508488, occasional)
- RAC3: neurodevelopmental disorder with structural brain anomalies and dysmorphic facies (OMIM:618577, 1/1)
- RAD21: Cornelia de Lange syndrome (ORPHA:199, very frequent)
- REL: 2p15p16.1 microdeletion syndrome (ORPHA:261349, frequent)
- RHOBTB2: developmental and epileptic encephalopathy, 64 (OMIM:618004, 1/10)
- RNF2: Luo-Schoch-Yamamoto syndrome (OMIM:619460, 1/2)
- RNU2-2: developmental and epileptic encephalopathy 119 (OMIM:621304, 4/4)
- RNU4-2: neurodevelopmental disorder with hypotonia, brain anomalies, distinctive facies, and absent language (OMIM:620851, 4/50)
- ROR2: Autosomal recessive Robinow syndrome (ORPHA:1507, frequent); autosomal recessive Robinow syndrome (OMIM:268310, 16/22)
- RPS23: brachycephaly, trichomegaly, and developmental delay (OMIM:617412, 2/2)
- RUSC2: intellectual developmental disorder, autosomal recessive 61 (OMIM:617773, 1/3)
- SATB2: chromosome 2q32-q33 deletion syndrome (OMIM:612313, 1/1)
- SEC31A: neurodevelopmental disorder with spastic quadriplegia, optic atrophy, seizures, and structural brain anomalies (OMIM:618651, 2/2)
- SEPHS1: Ververi-Brady syndrome 2 (OMIM:621325, 1/5)
- SHANK3 (SH3 and multiple ankyrin repeat domains 3): Phelan-McDermid syndrome (OMIM:606232, frequent)
- SHOC2: Noonan syndrome-like disorder with loose anagen hair 1 (OMIM:607721, 4/4)
- SLC30A9: psychomotor regression-oculomotor apraxia-movement disorder-nephropathy syndrome (OMIM:617595, 1/1)
- SLC35C1: Leukocyte adhesion deficiency type II (ORPHA:99843, occasional)
- SLC3A1: 2p21 microdeletion syndrome (ORPHA:163693, very frequent)
- SLC4A10: neurodevelopmental disorder with hypotonia and characteristic brain abnormalities (OMIM:620746, 1/11)
- SLC6A9: atypical glycine encephalopathy (OMIM:617301)
- SLCO2A1: Pachydermoperiostosis (ORPHA:2796, frequent)
- SMAD4: Myhre syndrome (OMIM:139210, 1/1)
- SMARCA2: blepharophimosis-impaired intellectual development syndrome (OMIM:619293, 2/14); Nicolaides-Baraitser syndrome (ORPHA:3051, frequent); intellectual disability-sparse hair-brachydactyly syndrome (OMIM:601358, 2/3)
- SMARCA4: intellectual disability, autosomal dominant 16 (OMIM:614609, 10/12)
- SMARCB1: intellectual disability, autosomal dominant 15 (OMIM:614608, 4/4)
- SMARCC2: Coffin-Siris syndrome 8 (OMIM:618362, 5/15)
- SMARCE1: Coffin-Siris syndrome 5 (OMIM:616938)
- SMC1A: Cornelia de Lange syndrome 2 (OMIM:300590); Cornelia de Lange syndrome (ORPHA:199, very frequent)
- SMC3: Cornelia de Lange syndrome 3 (OMIM:610759, 18/19); Cornelia de Lange syndrome (ORPHA:199, very frequent)
- SOX11: intellectual developmental disorder with microcephaly and with or without ocular malformations or hypogonadotropic hypogonadism (OMIM:615866, 1/2)
- SPEN (spen family transcriptional repressor): Radio-Tartaglia syndrome (OMIM:619312, 4/32)
- SPOP: neurodevelopmental disorder with microcephaly and dysmorphic facies (OMIM:618828, 1/2)
- SRCAP (Snf2 related CREBBP activator protein): Floating-Harbor syndrome (OMIM:136140)
- STAG1: STAG1-related intellectual disability-facial dysmorphism-gastroesophageal reflux syndrome (ORPHA:502434, occasional)
- TAF1: X-linked intellectual disability-global development delay-facial dysmorphism-sacral caudal remnant syndrome (ORPHA:480907, occasional)
- TAF6: Alazami-Yuan syndrome (OMIM:617126, 1/4)
- TBCK: hypotonia, infantile, with psychomotor retardation and characteristic facies 3 (OMIM:616900, 1/14)
- TBX4: 17q23.1q23.2 microdeletion syndrome (ORPHA:261279, occasional)
- TENT5A (terminal nucleotidyltransferase 5A): osteogenesis imperfecta, type 18 (OMIM:617952)
- TIMM50: 3-methylglutaconic aciduria type 9 (OMIM:617698, 1/1)
- TMCO1: craniofacial dysmorphism, skeletal anomalies, and impaired intellectual development 1 (OMIM:213980, 11/11)
- UFC1: neurodevelopmental disorder with spasticity and poor growth (OMIM:618076, 1/8)
- VARS1: neurodevelopmental disorder with microcephaly, seizures, and cortical atrophy (OMIM:617802, 1/2)
- VPS13B: Cohen syndrome (ORPHA:193, very frequent)
- VPS33A: mucopolysaccharidosis-plus syndrome (OMIM:617303, 1/2); Mucopolysaccharidosis-like syndrome with congenital heart defects and hematopoietic disorders (ORPHA:505248, occasional)
- VPS51 (VPS51 subunit of GARP complex): pontocerebellar hypoplasia, type 13 (OMIM:618606, 1/1)
- WDR83OS: neurodevelopmental disorder with variable familial hypercholanemia (OMIM:621016, 2/14)
- WNT5A: Autosomal dominant Robinow syndrome (ORPHA:3107, frequent); autosomal dominant Robinow syndrome 1 (OMIM:180700)
- XPO1 (exportin 1): 2p15p16.1 microdeletion syndrome (ORPHA:261349, frequent)
- ZNF699: DEGCAGS syndrome (OMIM:619488, 2/13)

Genes in whose patients this phenotype was looked for and not seen (1):
- ARID2 (AT-rich interaction domain 2): Coffin-Siris syndrome 6 (OMIM:617808, 0/3)

Further genes annotated to more specific terms (4):
- HSPG2 (heparan sulfate proteoglycan 2)
- SLC25A24 (solute carrier family 25 member 24)
- GJA5 (gap junction protein alpha 5)
- GJA8 (gap junction protein alpha 8)
